negative regulation of T cell differentiation
Homo sapiens, Gene Ontology annotations

Any process that stops, prevents, or reduces the frequency, rate or extent of T cell differentiation.

Identifier: GO:0045581
Synonyms: down regulation of T cell differentiation; down-regulation of T cell differentiation; downregulation of T cell differentiation; negative regulation of T lymphocyte differentiation; negative regulation of T-cell differentiation; negative regulation of T-lymphocyte differentiation
Parent terms: is a regulation of T cell differentiation; is a negative regulation of lymphocyte differentiation; is a negative regulation of T cell activation
Regulates: negatively regulates T cell differentiation
Child terms with annotated genes: negative regulation of T cell differentiation in thymus (8); negative regulation of memory T cell differentiation (1); negative regulation of cytotoxic T cell differentiation (1); negative regulation of regulatory T cell differentiation (21); negative regulation of alpha-beta T cell differentiation (26)
Aspect: biological process
Evidence codes: IDA direct assay

Genes annotated directly (3):
- IFNA2 (interferon alpha 2): involved in, IDA PMID:20554961
- IFNB1 (interferon beta 1): involved in, IDA PMID:20554961
- IFNL1 (interferon lambda 1): involved in, IDA PMID:19346497

Further genes annotated to more specific terms (54):
ANXA1, ASCL2, BMP4, CBFB, CD69, CDKN2A, CTLA4, FOXJ1, FOXP3, GLI3, HMGB1, IHH, IL2, IRF1, JAK3, LAG3, LGALS1, LILRB4, LOXL3, MDK, MIR21, MIR30B, PSMA1, PSMA2, PSMA3,
PSMA4, PSMA5, PSMA6, PSMA7, PSMB1, PSMB10, PSMB2, PSMB3, PSMB4, PSMB8, PSMB9, PTPN2, RAG2, RC3H1, RC3H2, RUNX1, RUNX3, SLC4A2, SMAD7, SOCS1, SOCS5, STAT5A, TBX21, TMEM131L, TNFSF18,
TNFSF4, ZBTB7B, ZC3H12A, ZC3H8
